Relations of Homo sapiens TMEM72 in MSigDB transcription factor motif sets, through Pathway Commons

TMEM72 has its expression controlled by MEF2A.